hereditary spastic paraplegia 80
Danio rerio, Alliance of Genome Resources disease annotations

A hereditary spastic paraplegia characterized by juvenile-onset of progressive spasticity and hyperreflexia affecting mainly the lower limbs that has material basis in heterozygous mutation in the UBAP1 gene on chromosome 9p13.3.

Identifier: DOID:0112341
Synonyms: autosomal dominant spastic paraplegia 80; SPG80; UBAP1-related condition
Parent terms: is a autosomal dominant disease; is a hereditary spastic paraplegia
Evidence codes: IEA electronic annotation

Associated genes (1):
- ubap1 (ubiquitin associated protein 1): implicated via orthology, IEA based on UBAP1 (Hsa), Ubap1 (Mmu)
